GO term: D-lysine 5,6-aminomutase activity
Species: Bos taurus
Database: Gene Ontology annotations
Description: Catalysis of the reaction: D-lysine = (2R,5S)-2,5-diaminohexanoate and (3S)-3,6-diaminohexanoate = (3S,5S)-3,5-diaminohexanoate.
Identifier: GO:0047826
Parent terms: is a intramolecular aminotransferase activity
Aspect: molecular function
Evidence codes: IBA biological aspect of ancestor; ISS sequence or structural similarity

Genes annotated directly (1):
- TMEM86B (transmembrane protein 86B): enables, ISS; IBA
